Gene list: SACM1L
Organism: Homo sapiens
Source: Harmonizome dataset Hub Proteins Protein-Protein Interactions
Set type: hub protein
Association: protein-hub protein associations from aggregated protein-protein interaction data
Measurement: association by data aggregation
SAC1 suppressor of actin mutations 1-like (yeast).  (NCBI Entrez Gene Database, 22908)
Link: http://www.ncbi.nlm.nih.gov/gene/22908

Genes (65):
- KCNH7 (potassium voltage-gated channel subfamily H member 7)
- SLC31A2 (solute carrier family 31 member 2)
- PIGN (phosphatidylinositol glycan anchor biosynthesis class N)
- RTN1 (reticulon 1)
- RPL7A (ribosomal protein L7a)
- ORM1 (orosomucoid 1)
- CACNB3 (calcium voltage-gated channel auxiliary subunit beta 3)
- PIGK (phosphatidylinositol glycan anchor biosynthesis class K)
- ZMPSTE24 (zinc metallopeptidase STE24)
- ALG6 (ALG6 alpha-1,3-glucosyltransferase)
- REEP5 (receptor accessory protein 5)
- CBR1 (carbonyl reductase 1)
- RPN1 (ribophorin I)
- CYTH1 (cytohesin 1)
- PTGS1 (prostaglandin-endoperoxide synthase 1)
- ATP2C1 (ATPase secretory pathway Ca2+ transporting 1)
- PDIA6 (protein disulfide isomerase family A member 6)
- RO60 (Ro60, Y RNA binding protein)
- RPN2 (ribophorin II)
- ORM2 (orosomucoid 2)
- MSMO1 (methylsterol monooxygenase 1)
- PCSK2 (proprotein convertase subtilisin/kexin type 2)
- HSPD1 (heat shock protein family D (Hsp60) member 1)
- FURIN (furin, paired basic amino acid cleaving enzyme)
- SURF4 (surfeit 4)
- ERGIC2 (ERGIC and golgi 2)
- WBP1 (WW domain binding protein 1)
- UBP1 (upstream binding protein 1)
- PROKR1 (prokineticin receptor 1)
- ABCC8 (ATP binding cassette subfamily C member 8)
- FA2H (fatty acid 2-hydroxylase)
- CLPB (ClpB family mitochondrial disaggregase)
- USP7 (ubiquitin specific peptidase 7)
- HHATL (hedgehog acyltransferase like)
- KIF23 (kinesin family member 23)
- RUVBL1 (RuvB like AAA ATPase 1)
- ATP6V1B1 (ATPase H+ transporting V1 subunit B1)
- VMA21 (vacuolar ATPase assembly factor VMA21)
- SACM1L (SAC1 like phosphatidylinositide phosphatase)
- PEX2 (peroxisomal biogenesis factor 2)
- SEC63 (SEC63 protein translocation regulator)
- STARD7 (StAR related lipid transfer domain containing 7)
- GNPDA1 (glucosamine-6-phosphate deaminase 1)
- FGFR3 (fibroblast growth factor receptor 3)
- TRIM21 (tripartite motif containing 21)
- KCNH2 (potassium voltage-gated channel subfamily H member 2)
- EBP (EBP cholestenol delta-isomerase)
- CNTNAP1 (contactin associated protein 1)
- SPSB1 (splA/ryanodine receptor domain and SOCS box containing 1)
- AQP9 (aquaporin 9)
- HSD17B7 (hydroxysteroid 17-beta dehydrogenase 7)
- MCHR1 (melanin concentrating hormone receptor 1)
- PMP2 (peripheral myelin protein 2)
- EMC2 (ER membrane protein complex subunit 2)
- RPL28 (ribosomal protein L28)
- DUSP12 (dual specificity phosphatase 12)
- GAS1 (growth arrest specific 1)
- CDIPT (CDP-diacylglycerol--inositol 3-phosphatidyltransferase)
- RPS17P3 (ribosomal protein S17 pseudogene 3)
- SSH1 (slingshot protein phosphatase 1)
- SELENOI (selenoprotein I)
- RPL30 (ribosomal protein L30)
- SEC61A1 (SEC61 translocon subunit alpha 1)
- GPAA1 (glycosylphosphatidylinositol anchor attachment 1)
- GOT1 (glutamic-oxaloacetic transaminase 1)
